# Atrophy/Degeneration affecting the cerebrum

Organism: Homo sapiens
Source: Human Phenotype Ontology gene annotations
Further genes annotated only to more specific terms: 735

The presence of atrophy (wasting) of the cerebrum, also known as the telencephalon, the largest and most highly developed part of the human brain.

Genes with this phenotype in their diseases (1):
- LMNB1 (lamin B1): Adult-onset autosomal dominant leukodystrophy (ORPHA:99027, occasional)

Genes in whose patients this phenotype was looked for and not seen (1):
- ITPR1 : spinocerebellar ataxia type 29 (OMIM:117360, 0/4)

Identifier: HP:0007369
Parent terms: is a Abnormal cerebral morphology; is a Aplasia/Hypoplasia involving the central nervous system; is a Brain atrophy
Child terms with annotated genes: Cerebral atrophy (713); Cerebral cortical neurodegeneration (1); Cerebral degeneration (2); Corpus callosum atrophy (32); Atrophy/Degeneration involving the caudate nucleus (19); Subcortical cerebral atrophy (19)
